response to odorant
Caenorhabditis elegans, Gene Ontology annotations

Any process that results in a change in state or activity of a cell or an organism (in terms of movement, secretion, enzyme production, gene expression, etc.) as a result of an odorant stimulus. An odorant is any substance capable of stimulating the sense of smell.

Identifier: GO:1990834
Parent terms: is a response to chemical
Aspect: biological process
Evidence codes: IBA biological aspect of ancestor; IMP mutant phenotype

Genes annotated directly (7):
- egl-4 (cGMP-dependent protein kinase;cGMP-dependent protein kinase egl-4): involved in, IMP (has input octan-1-ol) PMID:23874221; IMP PMID:26434723
- hsf-1 (Heat shock transcription factor hsf-1): involved in, IMP PMID:29042483
- odr-3 (Guanine nucleotide-binding protein alpha-17 subunit): involved in, IMP (occurs in AWC) PMID:8348618
- dop-3 (Dopamine receptor 3): involved in, IMP (has input octanol) PMID:26554819
- odr-1 (guanylate cyclase): involved in, IMP PMID:8348618
- odr-4 (Odorant response abnormal protein 4): involved in, IMP PMID:8348618
- prmt-5 (Protein arginine N-methyltransferase 5): involved in, IMP (has input octanol) PMID:26554819

Genes annotated directly: involved in, IBA (6):
- hot-2 (Homolog of Odr-2 (Two))
- hot-3 (Homolog of Odr-2 (Two))
- hot-4 (Homolog of Odr-2 (Two))
- hot-5 (Homolog of Odr-2 (Two))
- hot-8 (Protein quiver)
- hot-9 (Homolog of Odr-2 (Two))
